# methylenetetrahydrofolate reductase [NAD(P)H] activity

Organism: Saccharomyces cerevisiae S288C
Source: Gene Ontology annotations
Aspect: molecular function
Evidence codes: IBA biological aspect of ancestor; IDA direct assay; IEA electronic annotation; RCA reviewed computational analysis

Catalysis of the reaction: (6S)-5-methyl-5,6,7,8-tetrahydrofolate + NAD(P)+ = (6R)-5,10-methylene-5,6,7,8-tetrahydrofolate + NAD(P)H + H+.

Genes annotated directly (2):
- MET12 (methylenetetrahydrofolate reductase (NAD(P)H) MET12): enables, IDA PMID:10600168; IEA; IBA; RCA (part of chorismate metabolic process; occurs in cytosol; has input NAD(P)H; has input hydron; has input 5,10-methylenetetrahydrofolic acid); 3 more
- MET13 (methylenetetrahydrofolate reductase (NAD(P)H) MET13): enables, IDA PMID:10600168; IEA; IBA; RCA (part of chorismate metabolic process; occurs in cytosol; has input NAD(P)H; has input hydron; has input 5,10-methylenetetrahydrofolic acid); 3 more

Identifier: GO:0004489
Synonyms: 5,10-methylenetetrahydrofolate reductase (FADH) activity; 5,10-methylenetetrahydrofolate reductase (FADH2) activity
Parent terms: is a oxidoreductase activity, acting on the CH-NH group of donors, NAD or NADP as acceptor
Child terms with annotated genes: methylenetetrahydrofolate reductase (NADH) activity (1); methylenetetrahydrofolate reductase (NADPH) activity (2)
